positive regulation of phosphate metabolic process
Xenopus laevis, Gene Ontology annotations

Any process that activates or increases the frequency, rate or extent of the chemical reactions and pathways involving phosphates.

Identifier: GO:0045937
Synonyms: positive regulation of phosphate metabolism; up regulation of phosphate metabolic process; up-regulation of phosphate metabolic process; upregulation of phosphate metabolic process
Parent terms: is a positive regulation of metabolic process
Regulates: positively regulates phosphate-containing compound metabolic process
Child terms with annotated genes: positive regulation of phosphorylation (11)
Aspect: biological process
Evidence codes: IEA electronic annotation

Genes annotated directly (2):
- erbb4.S (erb-b2 receptor tyrosine kinase 4 S homeolog): acts upstream of or within, IEA
- erbb4.L (erb-b2 receptor tyrosine kinase 4 L homeolog): acts upstream of or within, IEA

Further genes annotated to more specific terms (11):
fzd4.S, limch1.L, mad2l2.S, pik3r5.S, ralbp1.S, spdyc.L, spdyc.S, tifa.S, topbp1.L, traf6.L, traf6.S
